Tomato spotted wilt virus (strain Brazilian BR-01): curated Gene Ontology annotations
Source: UniProt-GOA
Evidence codes: EXP inferred from experiment; IDA direct assay; IPI physical interaction; ISS sequence or structural similarity

RNA-templated viral transcription (biological process, GO:0039696)
- L (RNA-directed RNA polymerase L): involved in, ISS

negative stranded viral RNA replication (biological process, GO:0039689)
- L: involved in, ISS

protein binding (molecular function, GO:0005515)
- NSM (Movement protein): enables, IPI with UniProtKB:Q1PE49 PMID:16903353

host cell Golgi membrane (cellular component, GO:0044178)
- GP (Envelopment polyprotein): located in, EXP PMID:18632951; located in, EXP PMID:11134314; located in, EXP PMID:17331557

host cell cytoplasm (cellular component, GO:0030430)
- L: located in, ISS

host cell endoplasmic reticulum membrane (cellular component, GO:0044167)
- GP: located in, EXP PMID:18632951; located in, EXP PMID:11134314

host cell plasmodesma (cellular component, GO:0044219)
- NSM: located in, IDA PMID:16903353

virion membrane (cellular component, GO:0055036)
- GP: located in, EXP PMID:18632951
